# sulfite transmembrane transporter activity

Organism: Candida albicans SC5314
Source: Gene Ontology annotations
Aspect: molecular function
Evidence codes: IBA biological aspect of ancestor

Enables the transfer of sulfite ions from one side of a membrane to the other.

Genes annotated directly (2):
- CAALFM_C207580WA (uncharacterized protein): enables, IBA
- SSU1 (Ssu1p): enables, IBA

Identifier: GO:0000319
Synonyms: sulphite transporter activity
Parent terms: is a sulfur compound transmembrane transporter activity
